# nephrotic syndrome type 11

Organism: Xenopus tropicalis
Source: Alliance of Genome Resources disease annotations
Evidence codes: IEA electronic annotation

A familial nephrotic syndrome characterized by onset in the first decade of life of steroid resistant progressive renal disease that has material basis in homozygous or compound heterozygous mutation in the NUP107 gene on chromosome 12q15.

Associated genes (1):
- nup107 (nucleoporin 107kDa): implicated via orthology, IEA based on NUP107 (Hsa)

Identifier: DOID:0080385
Synonyms: NPHS11
Parent terms: is a autosomal recessive disease; is a familial nephrotic syndrome
